microRNA set: GARNL3
Species: Homo sapiens
Database: miEAA, miRTarBase mature

microRNAs (1):
- hsa-miR-92a-3p
